phosphatidylinositol acyl-chain remodeling
Xenopus laevis, Gene Ontology annotations

Remodeling the acyl chains of phosphatidylinositol, through sequential deacylation and re-acylation reactions, to generate phosphatidylinositol containing different types of fatty acid acyl chains.

Identifier: GO:0036149
Synonyms: phosphatidylinositol acyl-chain remodelling
Parent terms: is a phosphatidylinositol metabolic process
Aspect: biological process
Evidence codes: ISS sequence or structural similarity

Genes annotated directly (1):
- mboat7.L (membrane bound O-acyltransferase domain containing 7 L homeolog): acts upstream of or within, ISS
